GO term: morphogenesis of embryonic epithelium
Species: Xenopus tropicalis
Database: Gene Ontology annotations
Description: The process in which the anatomical structures of embryonic epithelia are generated and organized.
Identifier: GO:0016331
Parent terms: is a morphogenesis of an epithelium; is a embryonic morphogenesis
Child terms with annotated genes: embryonic epithelial tube formation (14); optic cup morphogenesis involved in camera-type eye development (1); establishment or maintenance of polarity of embryonic epithelium (1)
Aspect: biological process
Evidence codes: IBA biological aspect of ancestor

Genes annotated directly (1):
- tbx18 (T-box 18): involved in, IBA

Further genes annotated to more specific terms (15):
cdk2ap2 dvl2 fuz fzd6 fzd8 grhl2 hey1 irx1 pals1 phactr4 pnhd rfx2 slc39a12 vangl2 vasp
